# GOMF_MEMBRANE_INSERTASE_ACTIVITY

Organism: Mus musculus
Source: MSigDB 2026.2.Mm, GO molecular function

membrane insertase activity

Members (19):
- Timm22 (translocase of inner mitochondrial membrane 22)
- Emc8 (ER membrane protein complex subunit 8)
- Emc1 (ER membrane protein complex subunit 1)
- Emc9 (ER membrane protein complex subunit 9)
- Mtch1 (mitochondrial carrier 1)
- Emc2 (ER membrane protein complex subunit 2)
- Emc10 (ER membrane protein complex subunit 10)
- Mtch2 (mitochondrial carrier 2)
- Emc3 (ER membrane protein complex subunit 3)
- Mmgt1 (membrane magnesium transporter 1)
- Get3 (guided entry of tail-anchored proteins factor 3, ATPase)
- Timm10 (translocase of inner mitochondrial membrane 10)
- Cox18 (cytochrome c oxidase assembly protein 18)
- Emc4 (ER membrane protein complex subunit 4)
- Emc6 (ER membrane protein complex subunit 6)
- Mmgt2 (membrane magnesium transporter 2)
- Timm9 (translocase of inner mitochondrial membrane 9)
- Oxa1l (oxidase assembly 1-like)
- Emc7 (ER membrane protein complex subunit 7)

Exact source: GO:0032977
